Organism: Rattus norvegicus
Source: Alliance of Genome Resources disease annotations
Evidence codes: IEA electronic annotation

Associated genes (1):
- Taf2 (TATA-box binding protein associated factor 2): implicated via orthology, IEA based on TAF2 (Hsa)

Disease: autosomal recessive intellectual developmental disorder 40
An autosomal recessive intellectual developmental disorder that has material basis in homozygous mutation in the TAF2 gene on chromosome 8q24.
Identifier: DOID:0081205
Synonyms: Mental Retardation, Autosomal Recessive 40; MICROCEPHALY-THIN CORPUS CALLOSUM-INTELLECTUAL DISABILITY SYNDROME; MRT40; NEDFCF; neurodevelopmental disorder with feeding difficulties, thin corpus callosum, and foot deformity; TAF2-RELATED CONDITION
Parent terms: is a autosomal recessive intellectual developmental disorder
